Organism: Mus musculus
Source: Mouse Genome Informatics, Mammalian Phenotype annotations of single-gene genotypes

Genes whose perturbation gives this phenotype (2):
- Adamts1 (ADAM metallopeptidase with thrombospondin type 1 motif 1): Adamts1<tm1Hku>/Adamts1<tm1Hku> PMID:10811842
- Scarb2 (scavenger receptor class B, member 2): Scarb2<tm1Psa>/Scarb2<tm1Psa> PMID:12620969

Phenotype: ureteropelvic junction obstruction
a partial or total blockage of the flow of urine through the junction of the renal pelvis and the proximal ureter
Identifier: MP:0011491
Synonyms: pelviureteric junction obstruction
Parent terms: is a abnormal ureteropelvic junction morphology
